Panel: Intellectual disability syndromic and non-syndromic (part 3 of 10)
Species: Homo sapiens
Database: PanelApp Australia gene panels (green: diagnostic grade; amber: borderline; red: low evidence)
Description: This panel was created by merging the ID panels used by Genetic Health Queensland and by the Victorian Clinical Genetics Services. Discrepant gene classifications reviewed and resolved by Chirag Patel and Zornitza Stark. This is a consensus panel used by VCGS, GHQ and RMH. This panel has been compared against the Genomics England PanelApp Intellectual Disability panel, and all discrepancies have been resolved, with reciprocal reviews provided to Genomics England, 11/3/2020.
Parent terms: is a Neurology and neurodevelopmental disorders

Genes on the panel, continued:
- NEUROG1: green, (biallelic; Cranial dysinnervation disorder, congenital, with absent corneal reflex and developmental delay, OMIM:620469) PMID:23419067 PMID:26077850
- NUP188: green, (biallelic; Sandestig-Stefanova syndrome, 618804; microcephaly) PMID:32021605 PMID:28726809
- VARS1: green, (biallelic; Neurodevelopmental disorder with microcephaly, seizures, and cortical atrophy; OMIM #617802) PMID:30755602
- ALX1: amber, (biallelic; Frontonasal dysplasia 3, MIM#613456) PMID:27324866 PMID:20451171
- RYBP: green, (monoallelic; Neurodevelopmental disorder, MONDO:0700092, RYBP-related) PMID:39891528
- RAB3GAP1: green, (biallelic; Warburg micro syndrome 1, MIM# 600118; Martsolf syndrome 2, MIM# 619420) PMID:15696165 PMID:20512159
- STXBP1: green, (monoallelic; developmental and epileptic encephalopathy, 4 MONDO:0012812) PMID:27905812
- HIBCH: green, (biallelic; 3-hydroxyisobutyryl-CoA hydrolase deficiency MONDO:0009603; Leigh syndrome MONDO:0009723) PMID:24299452 PMID:30847210
- GNPAT: green, (biallelic; glyceronephosphate O-acyltransferase deficiency MONDO:0100273) PMID:9843043 PMID:19270340
- MARS2: red, (biallelic; ?Combined oxidative phosphorylation deficiency 25, OMIM #616430; Spastic ataxia 3, autosomal recessive, OMIM #611390)
- HADH: red, (biallelic; 3-hydroxyacyl-CoA dehydrogenase deficiency, MIM#231530; Hyperinsulinemic hypoglycemia, familial, 4, MIM#609975)
- MOCS1: green, (biallelic; Molybdenum cofactor deficiency A, MIM# 252150) PMID:9921896 PMID:12754701
- ATG12: green, (biallelic; ATG12-related neurodevelopmental disorder, MONDO:0700092) PMID:41895291
- H4C11: amber, (monoallelic; Tessadori-van Haaften neurodevelopmental syndrome 2 , MIM# 619759) PMID:31804630 PMID:35202563
- MEF2C: green, (monoallelic; Mental retardation, stereotypic movements, epilepsy, and/or cerebral malformations, MIM# 613443; MONDO:0013266) PMID:19876902 PMID:19471318
- SBF1: green, (biallelic; Charcot-Marie-Tooth disease, type 4B3, MIM# 615284; MONDO:0014117) PMID:24799518 PMID:23749797
- PPP1R21: green, (biallelic; Hypotonia; intellectual disability) PMID:30520571
- ALG6 (ALG6 alpha-1,3-glucosyltransferase): green, (biallelic; Congenital disorder of glycosylation, type Ic (MIM#603147)) PMID:10914684 PMID:27498540
- CWC27: green, (biallelic; Retinitis pigmentosa with or without skeletal anomalies, MIM# 250410) PMID:28285769 PMID:31481716
- UCHL1: red, (biallelic; Spastic paraplegia 79, autosomal recessive; OMIM #615491)
- CNTNAP5: red, (monoallelic; Autism) PMID:20346443
- EHMT2: green, (both monoallelic and biallelic; Kleefstra syndrome, MONDO:0012455, EHMT2-related) PMID:42434347 PMID:42386776
- SNW1: green, (monoallelic; Neurodevelopmental disorder (MONDO:0700092), SNW1-related) PMID:40608414
- SUCLG1 (succinate-CoA ligase GDP/ADP-forming subunit alpha): green, (biallelic; Mitochondrial DNA depletion syndrome 9 (encephalomyopathic type with methylmalonic aciduria) MIM#245400) PMID:33230783 PMID:28358460
- ALMS1: green, (biallelic; Alstrom syndrome, MIM# 203800) PMID:27142762 PMID:25846608
- SLC33A1: green, (biallelic; Congenital cataracts, hearing loss, and neurodegeneration, MIM# 614482) PMID:31194315
- CTNND1: amber, (monoallelic; Blepharocheilodontic syndrome 2, MIM# 617681) PMID:28301459 PMID:32196547
- FEM1B: green, (monoallelic; Neurodevelopmental disorder with behavioral, ear, and skeletal abnormalities, MIM# 621263) PMID:31036916 PMID:38465576
- PHF8: green, (x-linked; Mental retardation syndrome, X-linked, Siderius type, MIM#300263) PMID:17661819 PMID:17594395
- CAMK4: green, (monoallelic; Neurodevelopmental disorder, MONDO:0700092, CAMK4-related) PMID:30262571 PMID:33098801
- PARP6: green, (monoallelic; Intellectual disability; Epilepsy) PMID:34067418
- SEMA5A: amber, (monoallelic; no OMIM number yet)
- CCDC8: red, (biallelic; 3-M syndrome 3, MIM#614205) PMID:21737058
- AMPD2: green, (biallelic; Pontocerebellar hypoplasia, type 9, MIM#615809) PMID:23911318 PMID:27066553
- NDUFA9: amber, (biallelic; Mitochondrial complex I deficiency, nuclear type 26, MIM#618247) PMID:28671271 PMID:22114105
- KMT2B: green, (monoallelic; Dystonia 28, childhood-onset 617284; MONDO:0015004) PMID:33150406
- UGP2: green, (biallelic; Epileptic encephalopathy; intellectual disability) PMID:31820119
- NDUFAF2: amber, (biallelic; Mitochondrial complex I deficiency, nuclear type 10, MIM#618233) PMID:18180188 PMID:20571988
- SMARCA1: green, (x-linked; Neurodevelopmental disorder, MONDO:0700092, SMARCA1-related) PMID:37841849 PMID:41213919
- WDFY3: green, (monoallelic; Microcephaly 18, primary, autosomal dominant, MIM#617520) PMID:31327001 PMID:27008544
- ZBTB16: amber, (biallelic; Skeletal defects, genital hypoplasia, and mental retardation, OMIM #612447) PMID:18611983
- GLYCTK: amber, (biallelic; D-glyceric aciduria MONDO:0009070) PMID:31837836 PMID:3588091
- CNTNAP2: green, (biallelic; Cortical dysplasia-focal epilepsy syndrome, MIM# 610042) PMID:16571880 PMID:19896112
- TMEM240: green, (monoallelic; Spinocerebellar ataxia 21, MIM#	607454; spinocerebellar ataxia type 21 MONDO:0011833) PMID:25070513
- SLC16A2: green, (x-linked; Allan-Herndon-Dudley syndrome, MIM# 300523) PMID:15980113 PMID:31410843
- JMJD1C: green, (monoallelic; Intellectual disability (MONDO#0001071), JMJD1C-related) PMID:26181491 PMID:32996679
- PTS: green, (biallelic; Hyperphenylalaninaemia, BH4-deficient, A, MIM# 261640)
- ERCC3: green, (biallelic; xeroderma pigmentosum group B MONDO:0012531) PMID:20301571
- KCNH5: green, (monoallelic; Developmental and epileptic encephalopathy 112, MIM# 620537) PMID:36307226
- CAPRIN1: green, (monoallelic; Neurodevelopmental disorder with language impairment, autism, and attention deficit-hyperactivity disorder, MIM# 620782; Neurodegeneration, childhood-onset, wit) PMID:35979925 PMID:35977029
- SMARCD2: amber, (biallelic; Specific granule deficiency 2, 617475 (includes global developmental delay in some patients)) PMID:26350204 PMID:28369036
- ELAC2: green, (biallelic; Combined oxidative phosphorylation deficiency 17, MIM#615440) PMID:23849775 PMID:31045291
- GABRB3: green, (monoallelic; Epileptic encephalopathy, early infantile, 43, MIM# 617113) PMID:23934111 PMID:27476654
- SGCA: red, (unknown; Muscular dystrophy, limb-girdle, autosomal recessive 3, MIM#608099)
- DDX41: green, (biallelic; Inherited retinal dystrophy, MONDO:0019118, DDX41-related) PMID:41646732
- GALE (UDP-galactose-4-epimerase): green, (biallelic; galactose epimerase deficiency MONDO:0009257) PMID:21290786
- SRRM2: green, (monoallelic; Intellectual developmental disorder, autosomal dominant 72, MIM# 620439) PMID:33057194 PMID:35567594
- CRLS1: green, (biallelic; Combined oxidative phosphorylation deficiency 57, MIM# 620167) PMID:35147173
- NOP10: red, (biallelic; Dyskeratosis congenita, autosomal recessive 1, MIM#224230) PMID:17507419
- COQ2 (coenzyme Q2, polyprenyltransferase): amber, (biallelic; Coenzyme Q10 deficiency, primary, 1, MIM#607426)
- TUBA1A: green, (monoallelic; Lissencephaly 3, MIM# 611603)
- KLF8: red, (unknown) PMID:11836360
- PIGW: green, (biallelic; Glycosylphosphatidylinositol biosynthesis defect 11, MIM# 616025) PMID:24367057 PMID:27626616
- CEP295: green, (biallelic; Seckel syndrome 11, OMIM # 620767)
- DLL1: green, (monoallelic; Intellectual disability; autism) PMID:31353024
- RDH14: red, (biallelic; Neurodevelopmental disorder, MONDO:0700092, RDH14-related) PMID:34848785
- SNRPN: amber, (monoallelic; Prader-Willi syndrome; OMIM #176270)
- GEMIN4 (gem nuclear organelle associated protein 4): green, (biallelic; Neurodevelopmental disorder with microcephaly, cataracts, and renal abnormalities, MIM# 617913) PMID:25558065 PMID:30237576
- SNAPIN: green, (biallelic; Neurodevelopmental disorder with structural brain abnormalities and craniofacial abnormalities, MIM# 621393) PMID:40930097 PMID:26539891
- FAM111A: red, (monoallelic; Kenny-Caffey syndrome, type 2, MIM# 127000)
- CASP2: green, (biallelic; Intellectual developmental disorder, autosomal recessive 80, with variant lissencephaly, MIM# 620653) PMID:37880421
- MSL3: green, (x-linked; Basilicata-Akhtar syndrome, OMIM # 301032) PMID:33173220
- COL1A2: red, (both monoallelic and biallelic; Ehlers-Danlos syndrome, arthrochalasia type, 2, MIM# 617821; Ehlers-Danlos syndrome, cardiac valvular type, MIM# 225320)
- WASHC3: red, (both monoallelic and biallelic; neurodevelopmental disorder MONDO:0700092, WASHC3 related) PMID:40129681
- CLCN6: green, (monoallelic; Neurodegeneration, childhood-onset, hypotonia, respiratory insufficiency and brain imaging abnormalities, MIM# 619173; Developmental delay) PMID:33217309
- SC5D: green, (biallelic; Lathosterolosis, MIM#607330) PMID:17853487 PMID:12189593
- SMARCC1: green, (monoallelic; SMARCC1-associated developmental dysgenesis syndrome (MONDO:0700123)) PMID:29983323 PMID:37285932
- TAF1C: green, (biallelic; Neurodevelopmental disorder (MONDO#0700092), TAF1C-related) PMID:32779182 PMID:40371665
- SMG8: green, (biallelic; Alzahrani-Kuwahara syndrome, MIM#	619268; Intellectual disability) PMID:31130284 PMID:33242396
- DLG4: green, (monoallelic; Intellectual developmental disorder 62, MIM#	618793) PMID:33597769 PMID:27479843
- ORC4: red, (biallelic; Meier-Gorlin syndrome 2; OMIM #613800)
- FGFR2: amber, (monoallelic; Antley-Bixler syndrome without genital anomalies or disordered steroidogenesis, MIM# 207410; Apert syndrome, MIM# 101200)
- CYP27A1: red, (biallelic; Cerebrotendinous xanthomatosis, MIM# 213700)
- ZNF148: green, (monoallelic; Global developmental delay, absent or hypoplastic corpus callosum, and dysmorphic facies; OMIM #617260)
- WASF1: green, (monoallelic; Neurodevelopmental disorder with absent language and variable seizures , MIM#618707) PMID:29961568 PMID:34845217
- KATNIP: green, (biallelic; Joubert syndrome 26, MIM# 616784) PMID:26714646 PMID:27245168
- STAMBP: green, (biallelic; Microcephaly-capillary malformation syndrome, MIM# 614261; MONDO:0013659) PMID:23542699 PMID:31638258
- DARS1: green, (biallelic; Hypomyelination with brainstem and spinal cord involvement and leg spasticity, MIM# 615281) PMID:25527264 PMID:23643384
- TCTN3: green, (biallelic; Joubert syndrome 18, OMIM #614815; Orofaciodigital syndrome IV, OMIM #258860) PMID:25118024
- IGF1R: green, (both monoallelic and biallelic; Insulin-like growth factor I, resistance to, MIM# 270450) PMID:31586944
- PEX12: green, (biallelic; Peroxisome biogenesis disorder 3A (Zellweger) MIM#614859; Peroxisome biogenesis disorder 3B MIM#266510) PMID:20301621
- PEX2: green, (biallelic; Peroxisome biogenesis disorder 5A (Zellweger) MIM#614866; Peroxisome biogenesis disorder 5B MIM#614867) PMID:20301621
- HPDL (4-hydroxyphenylpyruvate dioxygenase like): green, (biallelic; Neurodevelopmental disorder with progressive spasticity and brain white matter abnormalities (NEDSWMA), MIM#619026; Progressive neurological disorder) PMID:32707086
- TBC1D2B: green, (biallelic; Neurodevelopmental disorder with seizures and gingival overgrowth (NEDSGO), MIM#619323; Global developmental delay) PMID:32623794
- MIR17HG: amber, (monoallelic; Feingold syndrome 2; OMIM #614326) PMID:21892160
- FASTKD5: green, (biallelic; Mitochondrial complex IV deficiency, nuclear type 24, MIM# 621431)
- SYT14: red, (biallelic; Spinocerebellar ataxia, autosomal recessive 11, MIM# 614229) PMID:21835308
- CPAP: green, (biallelic; Microcephaly 6, primary, autosomal recessive, MIM# 608393, MONDO:0012029; Seckel syndrome 4, MIM# 613676, MONDO:0013358) PMID:20522431 PMID:23166506
- TPP2: green, (biallelic; Immunodeficiency 78 with autoimmunity and developmental delay, MIM# 619220) PMID:25525876 PMID:25414442
- WASHC4: green, (biallelic; Intellectual developmental disorder, autosomal recessive 43	MIM#615817)
- UBR1: green, (biallelic; Johanson-Blizzard syndrome (MIM#243800)) PMID:24599544
- GALC: green, (biallelic; Krabbe disease MONDO:000949) PMID:20301416
- MT-TS1 (mitochondrially encoded tRNA serine 1 (UCN)): green, (mitochondrial; Mitochondrial disease (MONDO:0044970), MT-TS1-related) PMID:7669057 PMID:9778262
- IKBKG: green, (x-linked; Incontinentia pigmenti MONDO:0010631) PMID:20301645
- NTNG2: green, (biallelic; Intellectual disability; autism) PMID:31668703 PMID:31692205
- LSM11 (LSM11, U7 small nuclear RNA associated): red, (biallelic; Aicardi-Goutieres syndrome 8, MIM# 619486)
- COA8: green, (biallelic; Mitochondrial complex IV deficiency, nuclear type 17, MIM#619061) PMID:25175347
- CDK4: green, (biallelic; Microcephaly 31, primary, autosomal recessive, MIM# 621507) PMID:40210435 PMID:41856556
- DDX39A: red, (biallelic; Neurodevelopmental disorder, MONDO:0700092, DDX39A-related) PMID:40726340
- MLYCD: green, (biallelic; Malonyl-CoA decarboxylase deficiency, MIM# 248360) PMID:12955715
- NR4A2: green, (monoallelic; Intellectual developmental disorder with language impairment and early-onset DOPA-responsive dystonia-parkinsonism, MIM#	619911) PMID:31428396 PMID:30504930
- TCF20: green, (monoallelic; Developmental delay with variable intellectual impairment and behavioral abnormalities, AD, MIM#618430) PMID:30739909 PMID:30819258
- CEP57: green, (biallelic; Mosaic variegated aneuploidy syndrome 2, #MIM 614114) PMID:24259107 PMID:21552266
- FANCG (FA complementation group G): amber, (biallelic; Fanconi anemia, complementation group G, MIM# 614082)
- GBA2: red, (biallelic; Spastic paraplegia 46, autosomal recessive, MIM#614409)
- TRAPPC6A: red, (unknown)
- AGA: green, (biallelic; Aspartylglucosaminuria, MIM#208400)
- PI4KA: green, (biallelic; Neurodevelopmental syndrome with hypomyelinating leukodystrophy)
- NAV3: green, (biallelic; Neurodevelopmental disorder with poor or absent speech, dysmorphic facies, and behavioral abnormalities, MIM# 621182) PMID:39708122 PMID:38977784
- PTPMT1: green, (biallelic; Neurodevelopmental disorder with ataxia and brain abnormalities, MIM# 621199) PMID:39279645 PMID:37672386
- KDM1A: green, (monoallelic; Cleft palate, psychomotor retardation, and distinctive facial features 616728) PMID:26656649 PMID:24838796
- SCAF4: green, (monoallelic; Fliedner-Zweier syndrome, MIM#620511) PMID:32730804
- H19: red, (unknown; Beckwith-Wiedemann syndrome, MIM#130650; Silver-Russell syndrome, MIM#180860)
- GTPBP3: green, (biallelic; Combined oxidative phosphorylation deficiency 23, MIM#616198) PMID:34276756 PMID:25434004
- ABHD16A: green, (biallelic; Spastic paraplegia 86, autosomal recessive, MIM# 619735; Intellectual Disability)
- BBS10: green, (biallelic; Bardet-Biedl syndrome 10 MONDO:0014438) PMID:16582908 PMID:20805367
- HCFC1: green, (x-linked; Mental retardation, X-linked 3 (methylmalonic acidaemia and homocysteinaemia, cblX type) MIM# 309541) PMID:34164576 PMID:24011988
- OPHN1: green, (x-linked; Mental retardation, X-linked, with cerebellar hypoplasia and distinctive facial appearance, MIM#300486) PMID:20528889 PMID:9582072
- TBX1: green, (monoallelic; DiGeorge syndrome, MIM# 188400)
- ERCC2: green, (biallelic; xeroderma pigmentosum group D MONDO:0010212; trichothiodystrophy 1, photosensitive MONDO:0011125) PMID:20301571
- GTF2E2: green, (biallelic; Trichothiodystrophy 6, nonphotosensitive, MIM# 616943; MONDO:0014841) PMID:28973399 PMID:37793898
- TCTN1: green, (biallelic; Joubert syndrome 13, MIM# 614173; MONDO:0013608) PMID:31302911 PMID:28631893
- DLGAP2: red, (unknown)
- NUP62: red, (biallelic; Striatonigral degeneration, infantile, MIM#271930) PMID:16786527
- GOT2: green, (biallelic; Epileptic encephalopathy, early infantile, 82, MIM#	618721) PMID:31422819
- ZNF292: green, (monoallelic; Intellectual developmental disorder, autosomal dominant 64	MIM#619188)
- VPS41: green, (biallelic; Spinocerebellar ataxia-29 (SCAR29), MIM#619389; Progressive neurodevelopmental disorder with ataxia, hypotonia, dystonia, intellectual disability and speech del) PMID:32808683 PMID:33764426
- IFT140: red, (unknown; Short-rib thoracic dysplasia 9 with or without polydactyly, MIM#266920)
- EIF1AX: green, (x-linked; Neurodevelopmental disorder, MONDO:0700092, EIF1AX-related) PMID:42337333
- HCCS: green, (x-linked; linear skin defects with multiple congenital anomalies 1 (MONDO:0024552)) PMID:18950397
- SOX5: green, (monoallelic; Lamb-Shaffer syndrome, MIM#616803) PMID:31578471
- GSPT2: green, (x-linked; Neurodevelopmental disorder, MONDO:0700092, GSPT2-related) PMID:28414775 PMID:41420488
- CHTF18: green, (monoallelic; Neurodevelopmental disorder MONDO#0700092, CHTF18-related) PMID:40717333
- ASH1L: green, (monoallelic; Mental retardation, autosomal dominant 52, MIM#617796) PMID:23033978 PMID:25961944
- FBLN5: red, (biallelic; Cutis laxa, autosomal recessive, type IA, MIM#219100)
- PPP1CB: green, (monoallelic; Noonan syndrome-like disorder with loose anlagen hair 2, OMIM # 617506) PMID:32476286 PMID:28211982
- SNAP29: green, (biallelic; Cerebral dysgenesis, neuropathy, ichthyosis, and palmoplantar keratoderma syndrome (MIM#609528)) PMID:33977139 PMID:30793783
- HECTD1: green, (monoallelic; Neurodevelopmental disorder MONDO:0700092)
- PON3: red, (unknown)
- SIN3A: green, (monoallelic; Witteveen-Kolk syndrome, OMIM # 613406) PMID:27399968
- TSC1: green, (monoallelic; Tuberous sclerosis MIM#191100) PMID:10533067 PMID:18830229
- NACC1: green, (monoallelic; Neurodevelopmental disorder with epilepsy, cataracts, feeding difficulties, and delayed brain myelination - MIM#617393) PMID:28132692
- TCF7L2: green, (monoallelic; Neurodevelopmental disorder, MONDO:0700092, TCF7L2-related) PMID:33057194 PMID:34003604
- KDM2B: green, (monoallelic; Neurodevelopmental disorder with congenital cardiac defects and variable renal and ocular abnormalities, MIM# 621474) PMID:36322151 PMID:40420380
- MTPAP: red, (biallelic; ?Spastic ataxia 4, autosomal recessive; OMIM#613672)
- DNAJC6: red, (biallelic; Parkinson disease 19a, juvenile-onset, MIM#615528)
- INPP5K: green, (biallelic; congenital muscular dystrophy with cataracts and intellectual disability MONDO:0024607) PMID:28190456 PMID:28190459
- IFT27: green, (biallelic; Bardet-Biedl syndrome 19, MIM#615996) PMID:24488770 PMID:30761183
- MTOR (mechanistic target of rapamycin kinase): green, (monoallelic; Smith-Kingsmore syndrome, MIM# 616638; Focal cortical dysplasia, type II, somatic, MIM# 607341) PMID:28892148 PMID:25878179
- UBE3C: green, (biallelic; Neurodevelopmental disorder with absent speech and movement and behavioral abnormalities, MIM# 620270)
- MRPL49: green, (biallelic; Combined oxidative phosphorylation deficiency 60, MIM# 621195) PMID:39417135
- TRPM3: green, (monoallelic; Neurodevelopmental disorder with hypotonia, dysmorphic facies, and skeletal anomalies, with or without seizures, MIM# 620224) PMID:31278393
- ASS1: green, (biallelic; Citrullinemia MIM#215700)
- PNPT1: green, (biallelic; Combined oxidative phosphorylation deficiency 13, MIM#614932)
- YWHAG: green, (monoallelic; Developmental and epileptic encephalopathy 56, (MIMI#617665)) PMID:33393734 PMID:33590706
- IFT74: green, (biallelic; Bardet-Biedl syndrome 20, MIM# 617119; Joubert syndrome 40, MIM# 619582) PMID:27486776 PMID:32144365
- DOCK8: red, (monoallelic; intellectual developmental disorder, autosomal dominant 2, MIM#614113) PMID:18060736 PMID:29930340
- TRAPPC9: green, (biallelic; Intellectual disability, autosomal recessive 13 (MIM# 613192)) PMID:22549410 PMID:20004765
- SLC6A4: red, (monoallelic; autism spectrum disorder MONDO:0005258; {Obsessive-compulsive disorder}, MIM# 164230) PMID:31629822
- KCNT1: green, (monoallelic; Developmental and epileptic encephalopathy MIM#614959; childhood-onset epilepsy syndrome MONDO:0020072) PMID:23086397 PMID:24029078
- KICS2: green, (biallelic; Intellectual developmental disorder, autosomal recessive 83, MIM# 621100) PMID:39824192
- CHD3: green, (monoallelic; Snijders Blok-Campeau syndrome, MONDO:0032600) PMID:30397230
- ITFG2: green, (biallelic; Neurodevelopmental abnormality; Intellectual disability) PMID:28397838 PMID:33083013
- ZFHX3: green, (monoallelic; Neurodevelopmental disorder, MONDO:0700092, ZFHX3-related) PMID:37292950 PMID:38412861
- SLC2A10 (solute carrier family 2 member 10): red, (biallelic; Arterial tortuosity syndrome; OMIM #208050)
- DPYSL5: green, (monoallelic; Ritscher-Schinzel syndrome 4, MIM# 619435; Neurodevelopmental disorder with corpus callosum agenesis and cerebellar abnormalities) PMID:33894126
- MED20 (mediator complex subunit 20): amber, (biallelic; Neurodevelopmental disorder, MONDO:0700092, MED20-related) PMID:25446406
- NLGN3: green, (x-linked; X-linked complex neurodevelopmental disorder MONDO:0100148; {Autism susceptibility, X-linked 1} - MIM#300425) PMID:28584888 PMID:12669065
- EXOC7: green, (biallelic; brain atrophy; seizures)
- PDHA1: green, (x-linked; Pyruvate dehydrogenase E1-alpha deficiency MIM#312170) PMID:23021068
- CRADD (CARD and death domain containing adaptor protein): green, (biallelic; Mental retardation, autosomal recessive 34, with variant lissencephaly, MIM# 614499) PMID:27773430
- STK3 (serine/threonine kinase 3): red, (unknown)
- TRRAP: green, (monoallelic; Developmental delay with or without dysmorphic facies and autism; OMIM #618454)
- FAM149B1: green, (biallelic; Joubert; Ciliopathy) PMID:30905400
- TBCB: amber, (biallelic; Neurodevelopmental disorder with behavioural abnormalities and childhood onset spastic paraplegia, MIM# 621382)
- GHR: red, (both monoallelic and biallelic; Growth hormone insensitivity, partial, MIM#604271; Laron dwarfism, MIM#262500)
- PRKAR1A: green, (monoallelic; Acrodysostosis 1, with or without hormone resistance, MIM#101800)
- DOCK3: green, (biallelic; Neurodevelopmental disorder with impaired intellectual development, hypotonia, and ataxia, MIM#618292) PMID:28195318 PMID:29130632
- GAMT: green, (biallelic; guanidinoacetate methyltransferase deficiency MONDO:0012999) PMID:20301745
- ATL1: red, (monoallelic; Neuropathy, hereditary sensory, type ID, MIM# 613708; Spastic paraplegia 3A, autosomal dominant, MIM# 182600) PMID:21336785 PMID:28736820
- HYCC1: green, (biallelic; hypomyelinating leukodystrophy 5 MONDO:0012514) PMID:20301737
- MMACHC: green, (biallelic; Methylmalonic aciduria and homocystinuria, cblC type, MIM#277400)
- NDUFV1 (NADH:ubiquinone oxidoreductase core subunit V1): green, (biallelic; Mitochondrial complex I deficiency, nuclear type 4 MIM#618225) PMID:34807224
- SYP: green, (x-linked; Intellectual developmental disorder, X-linked 96, MIM# 300802) PMID:23966691 PMID:19377476
- CDO1: amber, (monoallelic; Syndromic disease, MONDO:0002254, CDO1-related) PMID:39949058
- CUX1: green, (monoallelic; Global developmental delay with or without impaired intellectual development, MIM#618330) PMID:25059644 PMID:20510857
- CAMK2B: green, (monoallelic; Mental retardation, autosomal dominant 54, MIM# 617799) PMID:29100089 PMID:29560374
- NUP214: green, (biallelic; {Encephalopathy, acute, infection-induced, susceptibility to, 9}, MIM#	618426; epileptic encephalopathy) PMID:31178128 PMID:30758658
- MECP2: green, (other; Encephalopathy, neonatal severe 300673 XLR; Mental retardation, X-linked, syndromic 13 300055 XLR) PMID:20301670
- ZNHIT6: red, (unknown)
- MAGED1 (MAGE family member D1): amber, (x-linked; Neurodevelopmental disorder, MONDO:0700092, MAGED1-related) PMID:42162770
- PRPS1: green, (x-linked; PRPS1 deficiency disorder MONDO:0100061) PMID:24961627
- TNIK: amber, (biallelic; Mental retardation, autosomal recessive 54, MIM# 617028) PMID:27106596 PMID:23035106
- ASXL3: green, (monoallelic; Bainbridge-Ropers syndrome (OMIM # 615485)) PMID:28100473 PMID:27901041
- PRMT9: green, (biallelic; Neurodevelopmental disorder, MONDO:0700092, PRMT9-related) PMID:38561334 PMID:41260215
- FBXO11: green, (monoallelic; Intellectual Developmental Disorder with Dysmorphic Facies and Behavioural Abnormalities, MIM#618089) PMID:30679813 PMID:30057029
- NSDHL: green, (x-linked; CK syndrome (MIM#300831)) PMID:21129721 PMID:15689440
- SHOC2: green, (monoallelic; Noonan syndrome-like with loose anagen hair 1, MIM# 607721) PMID:19684605 PMID:23918763
- CHAMP1: green, (monoallelic; Mental retardation, autosomal dominant 40 (MIM#616579)) PMID:27148580 PMID:26340335
- SSR4: green, (x-linked; Congenital disorder of glycosylation, type Iy, MIM# 300934) PMID:24218363 PMID:26264460
- UNC80: green, (biallelic; Hypotonia, infantile, with psychomotor retardation and characteristic facies 2, MIM# 616801; MONDO:0014777) PMID:26708751 PMID:26708753
- KIRREL3 (kirre like nephrin family adhesion molecule 3): red, (monoallelic; complex neurodevelopmental disorder, MONDO:0100038, KIRREL3-related) PMID:19012874 PMID:42590949
- BCL11B: green, (monoallelic; Intellectual developmental disorder with dysmorphic facies, speech delay, and T-cell abnormalities, MIM#	618092) PMID:29985992
- RBM10: green, (x-linked; TARP syndrome, 311900 (3), X-linked recessive) PMID:24259342 PMID:24000153
- MEIS2 (Meis homeobox 2): green, (monoallelic; Cleft palate, cardiac defects, and mental retardation (MIM#600987)) PMID:33427397 PMID:25712757
- SGSM3: green, (biallelic; Intellectual developmental disorder, autosomal recessive 84, MIM#	620401) PMID:39390489
- NAV2: amber, (biallelic; Neurodevelopmental disorder, MONDO:0700092, NAV2-related)
- PIGQ: green, (biallelic; Epileptic encephalopathy, early infantile, 77 (MIM #618548)) PMID:32588908 PMID:24463883
- MT-CO2: green, (mitochondrial; Mitochondrial respiratory chain complex deficiency, MONDO:0000066, MT-CO2-related) PMID:34325999 PMID:30315213
- PARN: green, (biallelic; Dyskeratosis congenita, autosomal recessive 6, MIM# 616353) PMID:25893599 PMID:26342108
- ZNF496: red, (monoallelic; Neurodevelopmental disorder, MONDO:0700092, ZNF496-related) PMID:40806714
- SIN3B: green, (monoallelic; Neurodevelopmental disorder, MONDO:0700092, SIN3B-related)
- TMEM167A: green, (biallelic; Microcephaly, epilepsy, and diabetes syndrome MONDO:0100328, TMEM167A-related)
- TRIM32: red, (biallelic; Bardet-Biedl syndrome 11, MIM# 615988) PMID:16606853
- CNP: green, (biallelic; Leukodystrophy, hypomyelinating, 20, MIM# 619071) PMID:32128616 PMID:12590258
- TSFM: green, (biallelic; Combined oxidative phosphorylation deficiency 3, MIM#610505) PMID:25037205 PMID:33816677
- RNPC3: green, (biallelic; Growth hormone deficiency; Intellectual disability) PMID:29866761 PMID:32462814
- TBC1D23: green, (biallelic; Pontocerebellar hypoplasia, type 11, MIM# 617695) PMID:28823707 PMID:28823706
- TRAPPC11: green, (biallelic; Muscular dystrophy, limb-girdle, autosomal recessive 18; OMIM #615356) PMID:27707803
- LDB1: amber, (monoallelic; Neurodevelopmental disorder, MONDO:0700092, LDB1-related)
- SLC25A24: red, (monoallelic; Fontaine progeroid syndrome, MIM#612289)
- PSMD11: green, (monoallelic; Neurodevelopmental disorder, MONDO:0700092, PSMD11-related) PMID:38866022 PMID:30733659
- SETD1B (SET domain containing 1B, histone lysine methyltransferase): green, (monoallelic; Intellectual developmental disorder with seizures and language delay (IDDSELD), MIM#619000) PMID:32546566 PMID:29322246
- RLF (RLF zinc finger): amber, (monoallelic; Neurodevelopmental disorder, MONDO:0700092, RLF-related)
- PYCR2: green, (biallelic; Leukodystrophy, hypomyelinating, 10, MIM# 616420) PMID:25865492 PMID:27130255
- JKAMP: green, (biallelic; Neurodevelopmental disorder with seizures and impaired intellectual and language development, MIM#	621533) PMID:41643666
- ADGRG1: green, (biallelic; Polymicrogyria, bilateral frontoparietal, MIM# 606854) PMID:16240336
- CPSF3: green, (biallelic; Neurodevelopmental disorder with microcephaly, hypotonia, and seizures (NEDMHS), MIM#619876) PMID:35121750
- DPF2 (double PHD fingers 2): green, (monoallelic; Coffin-Siris syndrome 7, MIM#618027) PMID:29429572 PMID:31706665
- NDUFA5 (NADH:ubiquinone oxidoreductase subunit A5): green, (biallelic; Mitochondrial disease, MONDO:0044970, NDUFA5-related) PMID:41916321
- ADAMTS10: green, (biallelic; Weill-Marchesani syndrome 1, recessive, MIM#277600)
- GRIA4: green, (monoallelic; Neurodevelopmental disorder with or without seizures and gait abnormalities MIM#617864) PMID:35518358 PMID:29220673
- MAN2C1: green, (biallelic; Congenital disorder of deglycosylation 2, MIM# 619775) PMID:35045343
- MFSD8: green, (biallelic; Ceroid lipofuscinosis, neuronal, 7, MIM# 610951; MONDO:0012588) PMID:17564970 PMID:19201763
- KDM6A: green, (x-linked; Kabuki syndrome 2 MONDO:0010465) PMID:33674768
- MTR: green, (biallelic; Homocystinuria-megaloblastic anaemia, cblG complementation type, MIM# 250940) PMID:8968736 PMID:8968737
- HECTD4: green, (biallelic; Neurodevelopmental disorder with seizures, spasticity, and complete or partial agenesis of the corpus callosum, MIM# 620250)
- ACY1: green, (biallelic; Aminoacylase 1 deficiency, MIM# 609924) PMID:16274666 PMID:16465618
- BRAF: green, (monoallelic; Cardiofaciocutaneous syndrome (MIM# 115150); Noonan syndrome (MIM# 613706)) PMID:10610177 PMID:16474404
- PPFIA3: green, (monoallelic; Paul-Chao neurodevelopmental syndrome, MIM# 621122) PMID:38723631
- TUBB: green, (monoallelic; Cortical dysplasia, complex, with other brain malformations 6, MIM#615771) PMID:23246003
- TAB2: green, (monoallelic; Congenital heart defects, multiple types, 2 MONDO:0014000) PMID:35971781
- COL18A1: red, (biallelic; Knobloch syndrome, type 1, MIM#267750)
- PAICS: amber, (biallelic; PAICS deficiency, MONDO:0859003; Phosphoribosylaminoimidazole carboxylase deficiency, MIM:619859) PMID:31600779 PMID:42569864
- HAL: red, (biallelic; [Histidinemia], MIM#235800) PMID:4421298 PMID:7119955
- OLA1: green, (biallelic; Neurodevelopmental disorder, MONDO:0700092, OLA1-related) PMID:41887223
- PIEZO2: amber, (monoallelic; Marden-Walker syndrome, MIM# 248700; Arthrogryposis, distal, type 3, MIM# 114300) PMID:24726473
- IQSEC3: amber, (biallelic; Intellectual disability; Fetal akinesia) PMID:32049026 PMID:31130284
- KLC1: green, (monoallelic; KLC1-related neurodevelopmental disorder, MONDO:0700092) PMID:42372486
- RAB11B: green, (monoallelic; Neurodevelopmental disorder with ataxic gait, absent speech, and decreased cortical white matter 617807) PMID:29106825
- TSC2: green, (monoallelic; Tuberous sclerosis MIM#613254) PMID:14985384 PMID:10533067
